# mucopolysaccharidosis ii

Organism: Homo sapiens
Source: Harmonizome dataset DISEASES Text-mining Gene-Disease Association Evidence Scores
Set type: disease
Association: gene-disease associations from automated text-mining of biomedical literature
Measurement: association by text-mining

A mucopolysaccharidosis characterized by a deficiency of the lysosomal enzyme iduronate sulfatase. (Human Disease Ontology, DOID_12799)

Genes (21):
- IDS (iduronate 2-sulfatase)
- ARSH (arylsulfatase family member H)
- IDUA (alpha-L-iduronidase)
- GABRA3 (gamma-aminobutyric acid type A receptor subunit alpha3)
- AFF2 (ALF transcription elongation factor 2)
- NAGLU (N-acetyl-alpha-glucosaminidase)
- GAA (alpha glucosidase)
- PTOV1 (PTOV1 extended AT-hook containing adaptor protein)
- GLB1 (galactosidase beta 1)
- ZFX (zinc finger protein X-linked)
- SUMF1 (sulfatase modifying factor 1)
- SLC25A4 (solute carrier family 25 member 4)
- ZFY (zinc finger protein Y-linked)
- FMR1 (fragile X messenger ribonucleoprotein 1)
- EEF1A1P6 (eukaryotic translation elongation factor 1 alpha 1 pseudogene 6)
- ST14 (ST14 transmembrane serine protease matriptase)
- M6PR (mannose-6-phosphate receptor, cation dependent)
- EEF1A1 (eukaryotic translation elongation factor 1 alpha 1)
- CST7 (cystatin F)
- GALC (galactosylceramidase)
- AR (androgen receptor)
